Organism: Homo sapiens
Source: Enrichr library Virus-Host PPI P-HIPSTer 2020
Set type: human proteins that interact, or are predicted to interact, with a virus or viral protein
Resource: http://phipster.org/

Genes (14):
- YWHAQ (tyrosine 3-monooxygenase/tryptophan 5-monooxygenase activation protein theta)
- YWHAZ (tyrosine 3-monooxygenase/tryptophan 5-monooxygenase activation protein zeta)
- SRC (SRC proto-oncogene, non-receptor tyrosine kinase)
- TK1 (thymidine kinase 1)
- GRB2 (growth factor receptor bound protein 2)
- TAP2 (transporter 2, ATP binding cassette subfamily B member)
- YWHAE (tyrosine 3-monooxygenase/tryptophan 5-monooxygenase activation protein epsilon)
- YWHAG (tyrosine 3-monooxygenase/tryptophan 5-monooxygenase activation protein gamma)
- YWHAH (tyrosine 3-monooxygenase/tryptophan 5-monooxygenase activation protein eta)
- YWHAB (tyrosine 3-monooxygenase/tryptophan 5-monooxygenase activation protein beta)
- VCP (valosin containing protein)
- BRCA1 (BRCA1 DNA repair associated)
- PKM (pyruvate kinase M1/2)
- STAT1 (signal transducer and activator of transcription 1)

Gene list: Norovirus Hu/Norwalk/20135/2009/VNM NTPase (gene: POL)
